Organism: Saccharomyces cerevisiae S288C
Source: Alliance of Genome Resources disease annotations
Evidence codes: IEA electronic annotation

Associated genes (1):
- CDC39 (CCR4-NOT core subunit CDC39): implicated via orthology, IEA based on CNOT1 (Hsa)

Disease: holoprosencephaly 12
A holoprosencephaly that is characterized by abnormal separation of the embryonic forebrain resulting in dysmorphic facial features and often, but not always, impaired neurologic development and that has material basis in heterozygous mutation in the CNOT1 gene on chromosome 16q21.
Identifier: DOID:0081398
Synonyms: holoprosencephaly 12, with or without pancreatic agenesis; HPE12
Parent terms: is a autosomal dominant disease; is a holoprosencephaly
